# oligodactyly

Organism: Homo sapiens
Source: Harmonizome dataset HPO Gene-Disease Associations
Set type: phenotype
Association: gene-phenotype associations by mapping disease genes to disease phenotypes
Measurement: association by data aggregation

A developmental defect resulting in the presence of fewer than the normal number of digits. (Human Phenotype Ontology, HP_0012165)

Genes (11):
- GLI3 (GLI family zinc finger 3)
- SF3B4 (splicing factor 3b subunit 4)
- NIPBL (NIPBL cohesin loading factor)
- SMOC1 (SPARC related modular calcium binding 1)
- SEMA3E (semaphorin 3E)
- WNT10B (Wnt family member 10B)
- CYP26B1 (cytochrome P450 family 26 subfamily B member 1)
- CHD7 (chromodomain helicase DNA binding protein 7)
- PORCN (porcupine O-acyltransferase)
- ESCO2 (establishment of sister chromatid cohesion N-acetyltransferase 2)
- WNT7A (Wnt family member 7A)

Link: http://compbio.charite.de/hpoweb/showterm?id=HP:0012165
